GSK237701A
Homo sapiens, Probes & Drugs

Targets (13):
- ACAD11 (acyl-CoA dehydrogenase family member 11): inhibitor; biochemical pActivity 6.12
- CDK2 (cyclin dependent kinase 2): biochemical pActivity 5.8
- IKBKE (inhibitor of nuclear factor kappa B kinase subunit epsilon): biochemical pActivity 4.7
- MAP3K1 (mitogen-activated protein kinase kinase kinase 1): inhibitor; biochemical pActivity 6.4
- MAP4K5 (mitogen-activated protein kinase kinase kinase kinase 5): inhibitor; biochemical pActivity 5.94
- NEK9 (NIMA related kinase 9): inhibitor
- PDGFRA (platelet derived growth factor receptor alpha): inhibitor
- PDGFRB (platelet derived growth factor receptor beta): inhibitor
- PLK1 (polo like kinase 1): inhibitor; biochemical pActivity 7.33; cellular pActivity 9.1
- PLK3 (polo like kinase 3): cellular pActivity 8.22
- PRKAG2 (protein kinase AMP-activated non-catalytic subunit gamma 2): inhibitor; biochemical pActivity 5.82
- SLK (STE20 like kinase): inhibitor; biochemical pActivity 6.11
- STK10 (serine/threonine kinase 10): inhibitor; biochemical pActivity 6.24
